# normal cellular sterol ester level

Organism: Schizosaccharomyces pombe
Source: PomBase single-locus phenotype annotations

A cell phenotype observed in the vegetative growth phase of the life cycle in which the amount of one or more sterol esters measured in the cell is normal (i.e. indistinguishable from wild type).

Genes whose perturbation gives this phenotype (4):
- plh1 (phospholipid--diacylglycerol acyltransferase Plh1): plh1delta (deletion, Substance quantification) PMID:12963726
- dga1 (diacylglycerol O-acyltransferase Dga1): dga1delta (deletion, Substance quantification) PMID:12963726
- ptl3 (triacylglycerol lipase): ptl3delta (deletion, Substance quantification) PMID:22592553
- tsp0 (tspO-like protein): tsp0delta (deletion, microscopy) PMID:30003614

Identifier: FYPO:0002236
Synonyms: normal cellular sterol ester level during vegetative growth; normal level of sterol ester in cell
Parent terms: is a normal level of substance in cell during vegetative growth
